ZKSCAN1 (zinc finger with KRAB and SCAN domains 1)
Homo sapiens, ChEA3 tissue library, breast

Content: genes co-expressed with the factor in samples of this tissue

Co-expressed genes (300):
UBN2, SMG1, MDM4, DMTF1, PRR14L, PATJ, N4BP2L2, HERC1, VPS13B, ASH1L, ZNF518A, DIP2A, ZBTB37, PHC3, DDX17, TTC3, DOP1B, ZNF514, ZNF33A, GTF2IRD2B, RALGAPA1, AKAP9, TAF1, BIRC6, VPS13D,
ZNF708, POGZ, PEX1, SDHAP1, ZNF160, RREB1, ZNF117, AP000769.1, SPDYE16, DDI2, ZNF33B, SPICE1, CFAP44, USP34, SYNE2, XIAP, SMG1P1, SCAF11, ZNF789, ATAD2B, MRTFB, BRWD1, BMS1P1, MGA, GABPB2,
THADA, GOLGA2P5, LPP, ALMS1, GTF2I, SH3YL1, PPP1R9A, SPG11, HECTD4, ZC3H11A, CEP350, RP11-1023L17.1, NPHP3, ZNF91, ZFP14, ZNF814, ATOSA, ZNF808, MPV17L, OGT, MON2, NPIPB4, ICA1, POLI, SHANK2,
SLC25A16, SMG1P3, ARFGEF3, CCNT2, ZNF83, NAPEPLD, ZMYM2, INO80D, POLR2J3, BPTF, KRIT1, TARBP1, ZDHHC21, RBM47, ENOSF1, TULP4, CHD6, HEATR5B, RP11-33B1.1, RAB11FIP1P1, ERBB3, LRBA, ZNF280D, ZNF292, ZNF397,
EEF2K, STAG3L5P, NR2C2, RBM33, RNF213, DPY19L3, DGKH, TNRC6A, BAZ2B, BLTP1, LRRC37A2, ARID1B, GK5, XRN1, ANKHD1, OCLN, DMXL1, ATF7IP, CHD2, SRRM2, RP11-124L9.2, DMXL2, ARSG, PARP6, PCGF3,
PTPN4, SETDB1, SZT2, ZNF254, MLPH, CCSER1, ZNF652, KDM4C, ZNF460, LRIG2, MCM9, LDLRAD4, SLC35E2B, KLHL24, WASH5P, ADPGK, SMIM14, TRPS1, ARSD, HELZ, ZNF767P, NPIPA1, SHPRH, TOGARAM1, SENP6,
ATRX, MYO6, RBM12B, USF3, TTC6, ZNF875, ZNF84, ZNF587, HERC2P9, CFLAR, DNAH14, WDR27, RBM5, RELCH, TSC1, ZNF621, ZNF43, MGAT4A, NEBL, TMEM63A, NAIP, SGK3, KIF16B, PBX1, NBPF19,
GOLGB1, MYO9A, ARID2, DENND11, ITPR2, CACNA1D, CASD1, CPLANE1, REV1, CCDC14, AGO3, TIA1, INTS3, SLC35A3, KMT5B, KMT2E, ZNF107, KMT2A, AGO4, GIGYF1, SPATA13, OGA, EHMT1, ZFYVE16, RNF115,
FAM185BP, SERINC5, ZNF841, KRABD5, NBPF12, SCAI, PRRC2C, CDK13, ZNF264, KATNIP, SNX29, ZNF8, ATXN1, EP400P1, RPL32P3, AHSA2P, NF1, CH17-64J14.4, ZNF587B, ATG2B, ZNF37BP, ARHGAP8, GUSBP1, PCMTD2, MAPKAPK5,
GIGYF2, RALGPS1, MAP3K2, KMT2C, PAXBP1, ZNF862, RAB11FIP4, USP8, CASTOR3P, ZNF562, RP11-274B21.1, ARID4B, AP000347.2, GARNL3, ERV3-1, TRIM66, REV3L, DYRK1A, HEMK1, ZFP62, TTLL3, ERBB4, PLEKHM1P1, BCLAF3, PPP1R13B,
ANKRD17, KANSL1, KMT2D, ZMAT1, SFT2D2, SPDYE1, TRIP11, ZNF138, STK36, VPS13C, ABI2, VN1R53P, ANKRD36, ZNF641, GATAD1, GTF2IRD2, ZNF785, GTF2IP20, XPNPEP3, AF011889.5, STAG3, FRYL, NIPBL, ZNF623, RSBN1L,
NFAT5, PSD4, NBPF10, SUGP2, DOP1A, PLEKHH2, ELAPOR1, ZNF451, ZNF736, MED23, NBPF14, BMPR2, SYNJ2BP, CHDH, NPIPB5, DICER1, PLEKHH1, SREK1, ZNF407, ZBTB41, CCDC57, NKTR, GCC2, IRGQ, RP11-124L9.1
